sb:cb649
Danio rerio, FishEnrichr library KEGG 2019

Set type: genes taking part in a curated pathway

Genes (98):
cav3, smad2, rab31, pdgfra, agap2, washc3, ldlrap1b, wipf2b, tgfbr2l, cav2, chmp4ba, ehd2a, pip5k1ca, arpc3, ehd2b, iqsec1b, iqsec2b, dnm1b, amph, cdc42, agap3, rab11fip1b, kif5c, arf6b, arpc2,
pld2, ehd1b, ldlra, vps35, kif5aa, psd2, vps37d, pip5k1bb, wipf2a, washc5, arpc5b, arpc4l, vps28, arfgap3, vps25, fgfr3, rab11al, arfgap2, ldlrap1a, chmp5a, dnm1a, arpc1a, arpc4, vps26bl, cav1,
hgs, zgc:86896, chmp1a, si:ch211-204c21.1, pip5k1ba, chmp2a, rab11a, rnf41, psd3l, vps36, cyth2, chmp5b, arrb1, fgfr2, arfgap1, epn1a, vps45, iqsec3a, chmp4bb, rab11fip1a, fgfr4, agap1, cav4b, smap2, wipf1a,
arpc5a, vta1, zgc:153713, ehd1a, arap3, grk7a, smap1, epn2, mdm2, rab35b, hsp70l, kif5ab, rab10, arf6a, zgc:162872, hspa1b, wipf1b, si:ch211-207g17.3, arpc1b, vps29, washc4, chmp1b, grk7b
